# ventral cibarial sense organ

Organism: Drosophila melanogaster
Source: Alliance of Genome Resources curated wild-type expression

Ventral-most cibarial gustatory sense organ near the upper end of the posterior cibarial plate of the adult pharynx, and innervated by the pharyngeal nerve (Demerec, 1994; Nayak and Singh, 1983). It is flanked distally and proximally by the ventral row bristles and the dorsal row bristles, respectively. It comprises three sensilla (distal, middle and proximal), containing in total about 8 gustatory receptor neurons.

Genes expressed here (16):
- Gr22e (Gustatory receptor 22e): (adult stage, in situ reporter) PMID:15202999
- Tmc (Transmembrane channel-like): (adult stage, in situ reporter) PMID:27478019
- Ir11a (Ionotropic receptor 11a): (adult stage, in situ reporter) PMID:20808886
- Gr22b (Gustatory receptor 22b): (adult stage, in situ reporter) PMID:15202999
- Gr66a (Gustatory receptor 66a): (adult stage, in situ reporter) PMID:15202999
- Gr64f (Gustatory receptor 64f): (adult stage, in situ reporter) PMID:23178127
- Gr32a (Gustatory receptor 32a): (adult stage, in situ reporter) PMID:15202999
- Obp19d (Odorant-binding protein 19d): (adult stage, RNA in situ) PMID:7545907
- Obp19c (Odorant-binding protein 19c): (adult stage, in situ reporter) PMID:11729153
- Eaat2 (Excitatory amino acid transporter 2): (adult stage, in situ reporter) PMID:21484805
- Ir25a (Ionotropic receptor 25a): (adult stage, immunohistochemistry) PMID:20808886
- Gr28b (Gustatory receptor 28b): (adult stage, in situ reporter) PMID:18067151; (adult stage, in situ reporter) PMID:15202999
- Obp56e (Odorant-binding protein 56e): (adult stage, in situ reporter) PMID:11729153
- pros (prospero): (adult stage, in situ reporter) PMID:9592110
- Gr64d (Gustatory receptor 64d): (adult stage, in situ reporter) PMID:25807033
- Gr28a (Gustatory receptor 28a): (adult stage, in situ reporter) PMID:18067151

Identifier: FBbt:00004143
Synonyms: VCSO
Parent terms: is a cibarial sense organ; part of posterior plate of cibarium
